extranodal lymphoma
Homo sapiens, DisGeNET, all sources

UMLS: C0694571
Class: Neoplastic Process

Score below 0.1, mostly text-mined (17):
- BCL2 (BCL2 apoptosis regulator)
- MYC (MYC proto-oncogene, bHLH transcription factor)
- CCND1 (cyclin D1)
- BGN (biglycan)
- MS4A1 (membrane spanning 4-domains A1)
- TNFRSF8 (TNF receptor superfamily member 8)
- CDKN2A (cyclin dependent kinase inhibitor 2A)
- GPI (glucose-6-phosphate isomerase)
- MUC1 (mucin 1, cell surface associated)
- MYD88 (MYD88 innate immune signal transduction adaptor)
- REL (REL proto-oncogene, NF-kB subunit)
- RFC1 (replication factor C subunit 1)
- SLC19A1 (solute carrier family 19 member 1)
- UCP1 (uncoupling protein 1)
- KRT20 (keratin 20)
- PGPEP1 (pyroglutamyl-peptidase I)
- H3P10 (H3 histone pseudogene 10)
